negative regulation of leukocyte migration
Bos taurus, Gene Ontology annotations

Any process that stops, prevents, or reduces the frequency, rate, or extent of leukocyte migration.

Identifier: GO:0002686
Synonyms: down regulation of leukocyte migration; down-regulation of leukocyte migration; downregulation of leukocyte migration; negative regulation of immune cell migration; negative regulation of leucocyte migration
Parent terms: is a negative regulation of immune system process; is a regulation of leukocyte migration; is a negative regulation of cell migration
Regulates: negatively regulates leukocyte migration
Child terms with annotated genes: negative regulation of leukocyte chemotaxis (5); negative regulation of cellular extravasation (3); negative regulation of mononuclear cell migration (12); negative regulation of neutrophil migration (1); negative regulation of eosinophil migration (1)
Aspect: biological process
Evidence codes: IEA electronic annotation

Genes annotated directly (2):
- GDF15 (growth differentiation factor 15): involved in, IEA
- HOXA7 (homeobox A7): involved in, IEA

Further genes annotated to more specific terms (15):
EMILIN1, C5, PTGER4, IL27RA, CD69, LRCH1, AKT1, DUSP1, MIA3, APOD, RIPOR2, BCR, TMSB4, CCL2, NBL1
